Phenotype: small pharyngeal arch
Species: Mus musculus
Database: Mouse Genome Informatics, Mammalian Phenotype annotations of single-gene genotypes
Description: reduced size of one or more of the branchial arches
Identifier: MP:0006346
Synonyms: decreased pharyngeal arch size; reduced pharyngeal arch size; small branchial arch
Parent terms: is a abnormal pharyngeal arch morphology
Child terms with annotated genes: pharyngeal arch hypoplasia (19); small first pharyngeal arch (14); small second pharyngeal arch (14); small fourth pharyngeal arch (2)

Genes whose perturbation gives this phenotype (17):
- arco: arco/arco PMID:21305688
- Arid3b (AT-rich interaction domain 3B): Arid3b<tm1Take>/Arid3b<tm1Take> PMID:16530748
- Cdh5 (cadherin 5): Cdh5<tm1.1Pec>/Cdh5<tm1.1Pec> PMID:10428027; Cdh5<tm1Pec>/Cdh5<tm1Pec> PMID:10428027; Cdh5<tm2Pec>/Cdh5<tm2Pec> PMID:10428027
- Ctnnb1 (catenin beta 1): Ctnnb1<tm1Kba>/Ctnnb1<tm1Kba> PMID:22190459
- Efnb2 (ephrin B2): Efnb2<tm3.1Kln>/Efnb2<tm3.1Kln> PMID:11163240
- Itgav (integrin alpha V): Itgav<tm1Hyn>/Itgav<tm1Hyn> PMID:9827803
- Kif3a (kinesin family member 3A): Kif3a<tm1Gsn>/Kif3a<tm1Gsn> PMID:10220415
- Lemd2 (LEM domain containing 2): Lemd2<Gt(DD0639)Wtsi>/Lemd2<Gt(DD0639)Wtsi> PMID:25790465
- Notch1 (notch 1): Notch1<sot>/Notch1<sot> PMID:21305688
- nt (no turning deletion region): nt/nt PMID:9466889
- Otulin (OTU deubiquitinase with linear linkage specificity): Otulin<m3Sapc>/Otulin<m3Sapc> PMID:23708998; Otulin<m8Sapc>/Otulin<m8Sapc> PMID:23708998
- Ovol2 (ovo like zinc finger 2): Ovol2<tm1Xdai>/Ovol2<tm1Xdai> PMID:16423343
- Ripply3 (ripply transcriptional repressor 3): Ripply3<tm1Sjt>/Ripply3<tm1Sjt> PMID:21177346
- Tbx1 (T-box 1): Tbx1<tm1Bem>/Tbx1<+> PMID:21177346
- Trim37 (tripartite motif-containing 37): mul/mul PMID:21305688
- Ubr5 (ubiquitin protein ligase E3 component n-recognin 5): Ubr5<tm1Ckww>/Ubr5<tm1Ckww> PMID:15282321
- Uhrf1 (ubiquitin-like, containing PHD and RING finger domains, 1): Uhrf1<tm1Hko>/Uhrf1<tm1Hko> PMID:17994007

Further genes annotated to more specific terms (31):
Adam10, Akap13, Aldh1a2, Aph1a, Baz1b, Csnk2a1, Edn1, Ednra, Fgfr1, Foxo1, Gata3, Gng5, Gtf2i, Gtf2ird1, Hand2, Hfm, Hif1a, Hoxa1, Itgb1, Kcnh2, Mapk7, Mecom, Med23, Mycn, Ptch1,
Rere, Setd2, Stk11, Tcof1, Tdg, Vegfa
